Set: CDG syndrome type 3
Species: Homo sapiens
Database: Enrichr library Rare Diseases AutoRIF Gene Lists
Set type: genes associated with a disease
Resource: https://amp.pharm.mssm.edu/geneshot/

Genes (15):
- SLC39A8 (solute carrier family 39 member 8)
- DOLK (dolichol kinase)
- SRD5A3 (steroid 5 alpha-reductase 3)
- PMM2 (phosphomannomutase 2)
- MPI (mannose phosphate isomerase)
- UMOD (uromodulin)
- IK (IK cytokine)
- MAN1B1 (mannosidase alpha class 1B member 1)
- ALG3 (ALG3 alpha-1,3- mannosyltransferase)
- SRD5A2 (steroid 5 alpha-reductase 2)
- ALG6 (ALG6 alpha-1,3-glucosyltransferase)
- THBS1 (thrombospondin 1)
- PGM1 (phosphoglucomutase 1)
- DPAGT1 (dolichyl-phosphate N-acetylglucosaminephosphotransferase 1)
- GAL (galanin and GMAP prepropeptide)
